Gene list: NCI-H146
Species: Homo sapiens
Database: Harmonizome dataset COSMIC Cell Line Gene Mutation Profiles
Description: Small cell lung cancer cell line. (BRENDA Tissue and Enzyme Source Ontology, BTO_0003024)
Set type: cell line
Association: gene-cell line associations by mutation of gene in cell line
Measurement: gene mutation by data aggregation

Genes (416):
ABCB5, ABCC8, ACSL6, ACSS3, ACTR3B, ACVR2A, ADAM32, ADAMTS20, ADAMTS8, ADGRE3, ADGRL3, ADRA1A, AFM, AK9, ALB, ALDH5A1, ALPP, ANKRD24, ANKRD31, ANKRD55, ANO4, ARHGAP26, ARL10, ATP12A, ATP8A1,
AUTS2, BACH2, BAIAP2, BRD10, BRINP2, BRINP3, BRIP1, BUB1B, C2, CACNA1C, CADM3, CAMSAP2, CAMTA1, CARD11, CASP14, CCDC136, CCDC27, CCDC7, CCNT1, CD244, CDC42BPG, CDK5RAP2, CHST1, CHSY3, CIB3,
CIT, CLASP1, CLDN10, CLDN18, CLEC4F, CLOCK, CLPB, CMYA5, CNGB3, CNST, CNTN5, CNTNAP5, COL11A1, COL17A1, COL22A1, COL6A3, COX6A1P2, CPNE3, CPNE4, CPSF2, CRABP1, CRELD2, CRTC2, CSMD3, CYFIP1,
DAAM1, DCC, DCDC1, DDX12P, DECR1, DENND2A, DGKZ, DNAH14, DNAH5, DNAH8, DNAH9, DOCK1, DOCK9, DPP10, DSC1, DSP, DZIP1, EDN3, EEF2KMT, EFHB, EIF2AK3, EIF2B5, ELAVL4, ELSPBP1, EMCN,
EMP3, ENTREP3, EPG5, ERCC8, ESPL1, FAM114A1, FAM135B, FAM177B, FAM90A20, FAT2, FBLN2, FBN2, FCRL3, FGB, FGFR4, FLT1, FMNL2, FMO4, FNBP1, FRG1, FTMT, GABRA5, GABRQ, GABRR2, GARS1,
GBP3, GDPD1, GFRAL, GGA3, GIMAP8, GJA1, GLB1L3, GLMN, GPR39, GPR50, GRIN2B, GRK7, GRM5, GRPR, GSTZ1, GUCY2C, GYS2, H3-3A, HERC2, HLA-DQB1, HMCN1, HPX, HRNR, HS6ST2, HTR3B,
IFNA14, IL17RE, IL1RAPL1, IL1RAPL2, ING4, IRF4, IRS1, IRX1, ITGA4, ITGAX, ITK, IWS1, KASH5, KAT6A, KCNIP4, KCNJ12, KCNK10, KCNN3, KIAA0232, KIF1A, KLHL42, KMT2D, KNL1, KRT15, KRTAP4-6,
KRTAP5-4, LAMA3, LANCL2, LCA5, LCT, LEKR1, LILRA2, LONRF2, LRGUK, LRIF1, LRP1B, LRPPRC, LRRC8B, LRRIQ4, LRRK1, MACF1, MAGEB6, MAMDC4, MAPK7, MAPT, MC2R, MED1, MICU3, MPP7, MRPL37,
MTERF1, MTSS1, MUC12, MUC16, MUC17, MUC21, MUC4, MX1, MYBPC1, MYH13, MYH15, MYLK2, MYO3A, MYO5B, MYOM2, MYPN, MYT1L, NALCN, NAV2, NCAPD3, NDST3, NEDD4L, NELL1, NETO1, NID2,
NOS1, NPAS3, NPC1, NPC1L1, NPFFR2, NPPA, NRXN1, NUFIP2, NUP153, NUP85, NWD2, NXF3, OGDHL, OLIG3, OR10J1, OR10Q1, OR2AJ1, OR2J1, OR4C6, OR4K15, OR51B4, OR52A1, OR5D18, OR6C75, OR6Y1,
OR8D2, OR9Q1, OSMR, OTOGL, PAH, PARD3, PARP2, PAX6, PCDH12, PCDH9, PCDHA8, PCDHG@, PCDHGA2, PCDHGB6, PCNX1, PHETA2, PIH1D2, PIK3CB, PLA2G4A, PLA2G4C, PLA2G4E, PLCB4, PLOD3, PM20D1, PMFBP1,
POLK, POTEI, PPFIA3, PPP2R3A, PRICKLE2, PRKCI, PROKR2, PRP4K, PRRC2A, PSG5, PYROXD2, RAB11FIP2, RAET1L, RANBP6, RASGRF2, RASSF8, RB1, RBM14, RBMXL3, RECQL5, REEP6, REPIN1, RHBDL3, RIMBP2, RNF121,
RNF122, RNF141, ROBO3, RRBP1, RSPH3, RTL9, RTTN, SAAL1, SCAND3, SELPLG, SERPINB12, SERPING1, SF3B2, SHISA9, SI, SIDT1, SIGLEC6, SIGLEC9, SIL1, SIRT1, SLAMF6, SLC26A5, SLC35F1, SLC38A5, SLC5A12,
SLC8A3, SLC9A3, SLCO1B7, SMC6, SMPD2, SMUG1, SMURF2, SORCS3, SOX10, SPSB1, SPTBN2, SPTBN5, SPTY2D1, SREBF2, SSBP3, SSR3, STAB1, STEAP3, SUGT1, SVEP1, SYNE1, SYTL2, TAAR5, TACR3, TBC1D24,
TLN1, TLR2, TMC1, TNFRSF11B, TNK2, TNXB, TP53, TRHDE, TRIM32, TRIM33, TRPC3, TRPC5, TSHZ1, TSPAN19, TSPEAR, TSPOAP1, TSPYL6, TTC21B, TUBB7P, TUBGCP2, TUSC3, TYRP1, U2SURP, UCN3, ULK1,
UNC119, UNC13B, UNC13C, UNC50, USF1, USH2A, USP44, USP46, USP49, USP7, UXS1, VPS13D, VWA3B, VWF, WDR33, WDR49, WNK3, YBX1, YME1L1, ZC2HC1C, ZC3H15, ZFYVE26, ZHX2, ZIC1, ZNF100,
ZNF12, ZNF134, ZNF205, ZNF267, ZNF329, ZNF33A, ZNF354C, ZNF418, ZNF44, ZNF532, ZNF536, ZNF665, ZNF717, ZNF75D, ZNF768, ZNF805
